Gene list: regulation of cytoskeleton organization (GO:0051493)
Species: Saccharomyces cerevisiae
Database: YeastEnrichr library GO Biological Process 2018
Set type: genes annotated to a Gene Ontology biological process

Genes (12):
- AIM14 (putative metalloreductase)
- CDC42 (Rho family GTPase CDC42)
- LST8 (TOR complex subunit LST8)
- MDM20 (Mdm20p)
- NAT3 (peptide alpha-N-acetyltransferase complex B subunit NAT3)
- RHO1 (Rho family GTPase RHO1)
- RHO2 (Rho family GTPase RHO2)
- RHO3 (Rho family GTPase RHO3)
- RHO4 (Rho family GTPase RHO4)
- RSP5 (NEDD4 family E3 ubiquitin-protein ligase)
- SAC7 (GTPase-activating protein SAC7)
- TSC11 (TORC2 complex subunit TSC11)
